fetal encasement syndrome
Rattus norvegicus, Rat Genome Database disease ontology annotations

A syndrome that has material basis in homozygous mutation in the CHUK gene on chromosome 10q24 and is characterized by multiple fetal malformations including defective face and seemingly absent limbs, which are bound to the trunk and encased under the skin.

Identifier: DOID:0060647
Synonyms: cocoon syndrome
Parent terms: is a autosomal recessive disease; is a syndrome; is a Skin Abnormalities; is a Fetal Diseases; is a Congenital Limb Deformities; is a Craniofacial Abnormalities
Evidence codes: ISO sequence orthology; ISS sequence or structural similarity

Genes annotated directly (1):
- Chuk (component of inhibitor of nuclear factor kappa B kinase complex): ISO from OMIM; ISO from ClinVar PMID:17576681; ISS from MouseDO
